abnormal septation initiation network signaling
Schizosaccharomyces pombe, PomBase single-locus phenotype annotations

A cellular process phenotype observed in the vegetative growth phase of the life cycle in which septation initiation network signaling is abnormal SIN signaling is mediated by the small GTPase Ras, and results in the initiation of contraction of the contractile ring at the beginning of cytokinesis and cell division by septum formation.

Identifier: FYPO:0007569
Synonyms: abnormal septation initiation network signaling during vegetative growth; abnormal septation initiation network signalling; abnormal septation initiation signaling; abnormal SIN signaling; abnormal SIN signalling; septation initiation defective
Parent terms: is a abnormal cellular process during vegetative growth
Child terms with annotated genes: septation initiation network signaling from both mitotic spindle pole bodies (1); decreased septation initiation network signaling during anaphase B (1); increased duration of septation initiation network signaling (1)

Genes whose perturbation gives this phenotype (1):
- cdc11 (SIN component scaffold protein cdc11): cdc11-631-1045 (partial_amino_acid_deletion, Overexpression, microscopy) PMID:11950932

Further genes annotated to more specific terms (3):
- etd1 (Spg1-binding protein Etd1)
- fin1 (NIMA-like serine/threonine protein kinase Fin1)
- mad2 (mitotic spindle checkpoint protein Mad2)
